primary ciliary dyskinesia 10
Xenopus tropicalis, Alliance of Genome Resources disease annotations

A primary ciliary dyskinesia that is characterized by outer and inner dynein arm absence, chronic otitis media, sinusitis, recurrent pneumonia and variable occurrence of situs inversus and has material basis in homozygous mutation in the KTU gene on chromosome 14q21.

Identifier: DOID:0110612
Synonyms: CILD10; DNAAF2-RELATED CONDITION; primary ciliary dyskinesia 10, with or without situs inversus
Parent terms: is a primary ciliary dyskinesia
Evidence codes: IEA electronic annotation

Associated genes (1):
- dnaaf2 (dynein, axonemal, assembly factor 2): implicated via orthology, IEA based on DNAAF2 (Hsa), Dnaaf2 (Mmu)
